Organism: Mus musculus
Source: miEAA, miRWalk GO mature

microRNAs (30):
- mmu-miR-541-5p
- mmu-miR-136-5p
- mmu-miR-15a-5p
- mmu-miR-24-3p
- mmu-miR-7b-5p
- mmu-miR-149-5p
- mmu-miR-145a-5p
- mmu-miR-30a-5p
- mmu-miR-425-5p
- mmu-miR-122-5p
- mmu-miR-181a-5p
- mmu-let-7b-5p
- mmu-miR-17-5p
- mmu-miR-18a-5p
- mmu-miR-27b-3p
- mmu-miR-503-5p
- mmu-miR-324-3p
- mmu-miR-106b-5p
- mmu-miR-20a-5p
- mmu-miR-758-3p
- mmu-miR-301b-3p
- mmu-miR-210-3p
- mmu-miR-19b-3p
- mmu-miR-370-3p
- mmu-miR-340-5p
- mmu-miR-26a-5p
- mmu-miR-29b-3p
- mmu-miR-297a-5p
- mmu-miR-9-5p
- mmu-miR-23b-3p

microRNA set: GO0010862 positive regulation of pathway restricted smad protein phosphorylation
